Organism: Homo sapiens
Source: Orphanet rare diseases and associated genes

Associated genes (1):
- GATAD2B (GATA zinc finger domain containing 2B): disease-causing germline mutation(s) (loss of function), PMID:23644463

Disease: Severe intellectual disability-poor language-strabismus-grimacing face-long fingers syndrome
A rare, genetic, syndromic intellectual disability disorder characterized by global development delay with very limited or absent speech and language, severe intellectual disability, long slender fingers, ocular abnormalities (typically strabismus or hypermetropia), and facial dysmorphism that includes a grimacing facial expression, a tubular-shaped nose with a prominent, broad base and tip, and other variable features, such as broad forehead, hypertelorism, deep-set eyes, narrow palpebral fissures, short philtrum and/or broad mouth.
Identifier: ORPHA:363686
Parent terms: is a Multiple congenital anomalies/dysmorphic syndrome-intellectual disability; is a Genetic multiple congenital anomalies/dysmorphic syndrome-intellectual disability
